Organism: Rattus norvegicus
Source: Gene Ontology annotations
Aspect: biological process
Evidence codes: ISO sequence orthology

Genes annotated directly (1):
- Tgfb1 (transforming growth factor, beta 1): acts upstream of or within, ISO

Further genes annotated to more specific terms (93):
- Pura (purine rich element binding protein A)
- Emp2 (epithelial membrane protein 2)
- Plcl2 (phospholipase C-like 2)
- Impdh1 (inosine monophosphate dehydrogenase 1)
- Il7r (interleukin 7 receptor)
- Lipa (lipase A, lysosomal acid type)
- Satb1 (SATB homeobox 1)
- Lmbr1l (limb development membrane protein 1-like)
- Armc5 (armadillo repeat containing 5)
- Ncstn (nicastrin)
- Ccnd3 (cyclin D3)
- Crip3 (cysteine-rich protein 3)
- Dock2 (dedicator of cytokinesis 2)
- Vpreb1a (V-set pre-B cell surrogate light chain 1A)
- Shb (SH2 domain containing adaptor protein B)
- Prkcd (protein kinase C, delta)
- Malt1 (MALT1 paracaspase)
- Bcl2 (BCL2, apoptosis regulator)
- Washc1 (WASH complex subunit 1)
- Lyn (LYN proto-oncogene, Src family tyrosine kinase)
- Tnfsf4 (TNF superfamily member 4)
- Kctd9 (potassium channel tetramerization domain containing 9)
- Tbk1 (TANK-binding kinase 1)
- Hells (helicase, lymphoid specific)
- Slamf6 (SLAM family member 6)
- Flt3 (Fms related receptor tyrosine kinase 3)
- Itgad (integrin subunit alpha D)
- Fkbp1b (FKBP prolyl isomerase 1B)
- Cd19 (CD19 molecule)
- Cd151 (CD151 molecule (Raph blood group))
- Alkbh5 (alkB homolog 5, RNA demethylase)
- Ptprc (protein tyrosine phosphatase, receptor type, C)
- Fosl2 (FOS like 2, AP-1 transcription factor subunit)
- Cd180 (CD180 molecule)
- Il23a (interleukin 23 subunit alpha)
- Card11 (caspase recruitment domain family, member 11)
- Rc3h1 (ring finger and CCCH-type domains 1)
- Il15 (interleukin 15)
- Il9r (interleukin 9 receptor)
- Gapt (Grb2-binding adaptor protein, transmembrane)
- Ephb6 (Eph receptor B6)
- Prdx2 (peroxiredoxin 2)
- Tnfsf18 (TNF superfamily member 18)
- P2rx7 (purinergic receptor P2X 7)
- Tp53 (tumor protein p53)
- Psmb10 (proteasome 20S subunit beta 10)
- Azi2 (5-azacytidine induced 2)
- Nfkbiz (NFKB inhibitor zeta)
- Tnfrsf4 (TNF receptor superfamily member 4)
- Cd70 (Cd70 molecule)
- Gja1 (gap junction protein, alpha 1)
- Ripk2 (receptor-interacting serine-threonine kinase 2)
- Cd209d (CD209d molecule)
- Elf4 (E74 like ETS transcription factor 4)
- Impdh2 (inosine monophosphate dehydrogenase 2)
- Msn (moesin)
- Wnt4 (Wnt family member 4)
- Hspd1 (heat shock protein family D (Hsp60) member 1)
- Ebi3 (Epstein-Barr virus induced 3)
- Abl1 (ABL proto-oncogene 1, non-receptor tyrosine kinase)
- Cd79a (CD79a molecule)
- Rc3h2 (ring finger and CCCH-type domains 2)
- Fkbp1a (FKBP prolyl isomerase 1A)
- Rasgrp1 (RAS guanyl releasing protein 1)
- Mef2c (myocyte enhancer factor 2C)
- Tlr4 (toll-like receptor 4)
- Cxcl12 (C-X-C motif chemokine ligand 12)
- Itgam (integrin subunit alpha M)
- Dock8 (dedicator of cytokinesis 8)
- Fyn (FYN proto-oncogene, Src family tyrosine kinase)
- Slamf1 (signaling lymphocytic activation molecule family member 1)
- Pcyt1a (phosphate cytidylyltransferase 1A, choline)
- Itgal (integrin subunit alpha L)
- Cxcr4 (C-X-C motif chemokine receptor 4)
- Cd40lg (CD40 ligand)
- Cd86 (CD86 molecule)
- Zbtb32 (zinc finger and BTB domain containing 32)
- Ctps1 (CTP synthase 1)
- Myc (MYC proto-oncogene, bHLH transcription factor)
- Rag2 (recombination activating 2)
- Vpreb1b (V-set pre-B cell surrogate light chain 1B)
- Lef1 (lymphoid enhancer binding factor 1)
- Itgb2 (integrin subunit beta 2)
- Ifnb1 (interferon beta 1)
- Cr2 (complement C3d receptor 2)
- Bax (BCL2 associated X, apoptosis regulator)
- Rps6 (ribosomal protein S6)
- Il9 (interleukin 9)
- Vav1 (vav guanine nucleotide exchange factor 1)
- Slfn2 (schlafen family member 2)
- Hprt1 (hypoxanthine phosphoribosyltransferase 1)
- Muc19 (mucin 19, oligomeric)
- Slc11a1 (solute carrier family 11 member 1)

GO term: mononuclear cell proliferation
The expansion of a mononuclear cell population by cell division. A mononuclear cell is a leukocyte with a single non-segmented nucleus in the mature form.
Identifier: GO:0032943
Parent terms: is a leukocyte proliferation
Child terms with annotated genes: dendritic cell proliferation (2); lymphocyte proliferation (91)
